# regulation of microtubule-based process

Organism: Drosophila melanogaster
Source: Gene Ontology annotations
Aspect: biological process
Evidence codes: IEA electronic annotation; ISS sequence or structural similarity

Any process that modulates the frequency, rate or extent of any cellular process that depends upon or alters the microtubule cytoskeleton.

Genes annotated directly (2):
- HDAC6 (Histone deacetylase 6): involved in, IEA
- CG8031 (uncharacterized protein): involved in, ISS

Further genes annotated to more specific terms (80):
- Alms1a (Alstrom syndrome 1a)
- alpha-Spec (alpha Spectrin)
- Apc (APC-like)
- Apc2 (Adenomatous polyposis coli 2)
- Atat (alpha-tubulin acetylase)
- atl (atlastin)
- beta-Spec (beta Spectrin)
- BicD (Bicaudal D)
- bora (aurora borealis)
- BORCS5 (BLOC-1 related complex subunit 5)
- Bug22 (Basal body up regulated gene 22)
- Cep135 (Centrosomal protein 135kDa)
- CG10510 (uncharacterized protein)
- CG10958 (uncharacterized protein)
- CG11298 (uncharacterized protein)
- CG13436 (uncharacterized protein)
- CG15306 (uncharacterized protein)
- CG17816 (uncharacterized protein)
- CG18190 (uncharacterized protein)
- CG18675 (uncharacterized protein)
- CG2955 (uncharacterized protein)
- CG30259 (uncharacterized protein)
- CG32371 (uncharacterized protein)
- CG33288 (uncharacterized protein)
- CG7420 (uncharacterized protein)
- chb (chromosome bows)
- dar1 (dendritic arbor reduction 1)
- DCTN2-p50 (Dynactin 2, p50 subunit)
- dgt2 (dim gamma-tubulin 2)
- dgt3 (dim gamma-tubulin 3)
- dgt4 (dim gamma-tubulin 4)
- dgt5 (dim gamma-tubulin 5)
- dgt6 (dim gamma-tubulin 6)
- Doa (Darkener of apricot)
- dsx-c73A (doublesex cognate 73A)
- Eb1 (Eb1)
- eEF1gamma (eukaryotic translation elongation factor 1 gamma)
- Efa6 (Exchange factor for Arf 6)
- ens (ensconsin)
- Fign (Fidgetin)
- futsch (futsch)
- Gorab (Golgin, RAB6 interacting)
- IFT54 (Intraflagellar transport 54)
- Jupiter (jupiter)
- lky (leaky)
- Lrrk (Leucine-rich repeat kinase)
- mad2 (mad2)
- Mgtor (Megator)
- mlt (mulet)
- Mms19 (Mms19)
- Mnat9 (microtubule-associated Nat9)
- Moe (Moesin)
- mora (morgana)
- msd1 (mitotic spindle density 1)
- msd5 (mitotic spindle density 5)
- msps (mini spindles)
- Mst27D (Male specific transcript 27D)
- mv (mauve)
- ncd (non-claret disjunctional)
- nod (no distributive disjunction)
- Pat1 (Protein interacting with APP tail-1)
- Patronin (patronin)
- pav (pavarotti)
- pigs (pickled eggs)
- Rcc1 (Regulator of chromosome condensation 1)
- SAK (Sak kinase)
- sgg (shaggy)
- shot (short stop)
- sigmar (salivary glands marred)
- slmb (supernumerary limbs)
- spas (spastin)
- stai (stathmin)
- tacc (transforming acidic coiled-coil protein)
- tau (tau)
- Tbcd (Tubulin-binding cofactor D)
- TBPH (TAR DNA-binding protein-43 homolog)
- tum (tumbleweed)
- tws (twins)
- Vhl (von Hippel-Lindau)
- wac (wee Augmin)

Identifier: GO:0032886
Parent terms: is a regulation of cellular process
Regulates: regulates microtubule-based process
Child terms with annotated genes: regulation of spindle elongation (2); regulation of centrosome cycle (6); regulation of microtubule-based movement (14); regulation of microtubule cytoskeleton organization (60)
